cystic kidney disease
Homo sapiens, GenCC gene-disease validity submissions

Identifier: MONDO:0002473

Genes (3):
- ALG6 (ALG6 alpha-1,3-glucosyltransferase): limited (autosomal dominant, ClinGen) PMID:32398770 PMID:36807342
- GDNF (glial cell derived neurotrophic factor): limited (autosomal dominant, PMGRC)
- IFT140 (intraflagellar transport 140): strong (autosomal dominant, PanelApp Australia) PMID:22503633 PMID:23418020
